Organism: Rattus norvegicus
Source: Gene Ontology annotations
Aspect: cellular component
Evidence codes: IBA biological aspect of ancestor; IDA direct assay; IEA electronic annotation; ISO sequence orthology; NAS non-traceable author statement

Genes annotated directly (7):
- Snap91 (synaptosome associated protein 91): is active in, IDA (part of Schaffer collateral - CA1 synapse) PMID:15558718; IDA (part of parallel fiber to Purkinje cell synapse) PMID:15558718; IBA | located in, IEA
- Ap2b1 (adaptor related protein complex 2 subunit beta 1): is active in, IDA (part of brain) PMID:8682861; NAS (part of brain) PMID:8682861
- Dnajc6 (DnaJ heat shock protein family (Hsp40) member C6): is active in, ISO
- Ap2s1 (adaptor related protein complex 2 subunit sigma 1): is active in, IDA (part of brain) PMID:8682861; NAS (part of brain) PMID:8682861
- Picalm (phosphatidylinositol binding clathrin assembly protein): is active in, IDA (part of Schaffer collateral - CA1 synapse) PMID:15558718; IDA (part of parallel fiber to Purkinje cell synapse) PMID:15558718; IBA | located in, IEA
- Ap2m1 (adaptor related protein complex 2 subunit mu 1): is active in, IDA (part of brain) PMID:8682861; NAS (part of brain) PMID:8682861
- Ctbp1 (C-terminal binding protein 1): is active in, IDA (part of cerebral cortex) PMID:32075774; IDA (part of hippocampal formation) PMID:32075774

GO term: extrinsic component of presynaptic endocytic zone membrane
The component of the presynaptic endocytic zone membrane consisting of gene products and protein complexes that are loosely bound to one of its surfaces, but not integrated into the hydrophobic region.
Identifier: GO:0098894
Parent terms: is a extrinsic component of presynaptic membrane; part of presynaptic endocytic zone membrane
